embryonic/larval salivary gland body
Drosophila melanogaster, Alliance of Genome Resources curated wild-type expression

Salivary gland body of the embryo or larva.

Identifier: FBbt:00007594
Parent terms: is a ventral ectoderm derivative; is a gland; part of embryonic/larval salivary gland

Genes expressed here (131):
- CG43326 (uncharacterized protein): (embryonic stage 14, RNA in situ); (embryonic stage 13, RNA in situ); 2 more
- slv (saliva): (embryonic stage 15, RNA in situ); (embryonic stage 13, RNA in situ); 2 more
- CG31809 (uncharacterized protein): (embryonic stage 14, RNA in situ); (embryonic stage 15, RNA in situ); 2 more
- Pgant6 (Polypeptide N-Acetylgalactosaminyltransferase 6): (embryonic stage 15, RNA in situ); (embryonic stage 14, RNA in situ); 2 more
- Glut4EF (Glucose transporter 4 enhancer factor): (embryonic stage 13, RNA in situ); (embryonic stage 16, RNA in situ); 2 more
- Noa36 (Noa36): (embryonic stage 16, RNA in situ); (embryonic stage 15, RNA in situ); 2 more
- PAPLA1 (Phosphatidic Acid Phospholipase A1): (embryonic stage 16, RNA in situ); (embryonic stage 13, RNA in situ); 2 more
- nuf (nuclear fallout): (embryonic stage 16, RNA in situ); (embryonic stage 15, RNA in situ); 2 more
- Evi5 (Ecotropic viral integration site 5): (embryonic stage 15, RNA in situ); (embryonic stage 14, RNA in situ); 2 more
- PH4alphaSG2 (prolyl-4-hydroxylase-alpha SG2): (embryonic stage 14, RNA in situ); (embryonic stage 13, RNA in situ); 2 more
- CG6055 (uncharacterized protein): (embryonic stage 16, RNA in situ); (embryonic stage 15, RNA in situ); 2 more
- net (net): (embryonic stage 14, RNA in situ); (embryonic stage 15, RNA in situ); 2 more
- PH4alphaSG1 (prolyl-4-hydroxylase-alpha SG1): (embryonic stage 15, immunohistochemistry) PMID:24204897; (embryonic stage 16, immunohistochemistry) PMID:24204897; 1 more
- Srp9 (Signal recognition particle 9): (embryonic stage 15, RNA in situ); (embryonic stage 13, RNA in situ); 2 more
- Gfat1 (Glutamine:fructose-6-phosphate aminotransferase 1): (embryonic stage 13, RNA in situ); (embryonic stage 14, RNA in situ); 2 more
- CG30394 (uncharacterized protein): (embryonic stage 14, RNA in situ); (embryonic stage 15, RNA in situ); 2 more
- CG12075 (uncharacterized protein): (embryonic stage 13, RNA in situ); (embryonic stage 15, RNA in situ); 2 more
- Surf4 (Surfeit 4): (embryonic stage 16, RNA in situ); (embryonic stage 15, RNA in situ); 2 more
- CG18507 (uncharacterized protein): (embryonic stage 13, RNA in situ); (embryonic stage 15, RNA in situ); 2 more
- jagn (jagunal): (embryonic stage 14, RNA in situ); (embryonic stage 15, RNA in situ); 2 more
- wol (wollknaeuel): (embryonic stage 14, RNA in situ); (embryonic stage 16, RNA in situ); 2 more
- Uba5 (Ubiquitin-like activating enzyme 5): (embryonic stage 14, RNA in situ); (embryonic stage 13, RNA in situ); 2 more
- Gbs-70E (Glycogen binding subunit 70E): (embryonic stage 16, RNA in situ); (embryonic stage 15, RNA in situ); 2 more
- CG43325 (uncharacterized protein): (embryonic stage 13, RNA in situ); (embryonic stage 15, RNA in situ); 2 more
- CG7556 (uncharacterized protein): (embryonic stage 16, RNA in situ); (embryonic stage 13, RNA in situ); 2 more
- pip (pipe): (embryonic stage 14, RNA in situ); (embryonic stage 13, RNA in situ); 2 more
- CG3164 (uncharacterized protein): (embryonic stage 15, RNA in situ); (embryonic stage 14, RNA in situ); 2 more
- Cog2 (Component of oligomeric golgi complex 2): (embryonic stage 15, RNA in situ); (embryonic stage 13, RNA in situ); 2 more
- Sec23 (Secretory 23): (embryonic stage 15, RNA in situ); (embryonic stage 14, RNA in situ); 2 more
- Cog4 (Component of oligomeric golgi complex 4): (embryonic stage 15, RNA in situ); (embryonic stage 13, RNA in situ); 2 more
- osp (outspread): (embryonic stage 13, RNA in situ); (embryonic stage 16, RNA in situ); 2 more
- Pal1 (Peptidyl-alpha-hydroxyglycine-alpha-amidating lyase 1): (embryonic stage 13, RNA in situ); (embryonic stage 14, RNA in situ); 2 more
- CG11790 (uncharacterized protein): (embryonic stage 13, RNA in situ); (embryonic stage 15, RNA in situ); 2 more
- Phm (Peptidylglycine-alpha-hydroxylating monooxygenase): (embryonic stage 13, RNA in situ); (embryonic stage 15, RNA in situ); 2 more
- CG8435 (uncharacterized protein): (embryonic stage 15, RNA in situ); (embryonic stage 13, RNA in situ); 2 more
- lqfR (liquid facets-Related): (embryonic stage 16, RNA in situ); (embryonic stage 13, RNA in situ); 2 more
- Aldh-III (Aldehyde dehydrogenase type III): (embryonic stage 13, RNA in situ); (embryonic stage 15, RNA in situ); 2 more
- CrzR (Corazonin receptor): (embryonic stage 14, RNA in situ); (embryonic stage 16, RNA in situ); 2 more
- CG4293 (uncharacterized protein): (embryonic stage 16, RNA in situ); (embryonic stage 14, RNA in situ); 2 more
- dpr17 (defective proboscis extension response 17): (embryonic stage 15, RNA in situ); (embryonic stage 16, RNA in situ); 2 more
- KdelR (KDEL receptor): (embryonic stage 14, RNA in situ); (embryonic stage 13, RNA in situ); 2 more
- wbl (windbeutel): (embryonic stage 15, immunohistochemistry) PMID:24204897
- Slh (SLY-1 homologous): (embryonic stage 14, RNA in situ); (embryonic stage 16, RNA in situ); 2 more
- CG15743 (uncharacterized protein): (embryonic stage 14, RNA in situ); (embryonic stage 13, RNA in situ); 2 more
- Sar1 (Secretion-associated Ras-related 1): (embryonic stage 14, RNA in situ); (embryonic stage 15, RNA in situ); 2 more
- Est17: (embryonic stage 14, RNA in situ); (embryonic stage 13, RNA in situ); 2 more
- GM130 (Golgi matrix protein 130 kD): (embryonic stage 16, RNA in situ); (embryonic stage 13, RNA in situ); 2 more
- Sec22 (Secretory 22): (embryonic stage 15, RNA in situ); (embryonic stage 14, RNA in situ); 2 more
- CG1486 (uncharacterized protein): (embryonic stage 14, RNA in situ); (embryonic stage 16, RNA in situ); 2 more
- NTPase (NTPase): (embryonic stage 15, RNA in situ); (embryonic stage 14, RNA in situ); 2 more
- bai (baiser): (embryonic stage 16, RNA in situ); (embryonic stage 14, RNA in situ); 2 more
- eIF2Bdelta (eukaryotic translation initiation factor 2B subunit delta): (embryonic stage 16, RNA in situ); (embryonic stage 14, RNA in situ); 2 more
- CG10433 (uncharacterized protein): (embryonic stage 16, RNA in situ); (embryonic stage 15, RNA in situ); 2 more
- ThrRS (Threonyl-tRNA synthetase): (embryonic stage 14, RNA in situ); (embryonic stage 13, RNA in situ); 2 more
- Alg11 (ALG11, alpha-1,2-mannosyltransferase): (embryonic stage 14, RNA in situ); (embryonic stage 16, RNA in situ); 2 more
- CG8353 (uncharacterized protein): (embryonic stage 14, RNA in situ); (embryonic stage 13, RNA in situ); 2 more
- CG5021 (uncharacterized protein): (embryonic stage 14, RNA in situ); (embryonic stage 15, RNA in situ); 2 more
- beta-Man (beta-Mannosidase): (embryonic stage 14, RNA in situ); (embryonic stage 16, RNA in situ); 2 more
- CG31810 (uncharacterized protein): (embryonic stage 16, RNA in situ); (embryonic stage 13, RNA in situ); 2 more
- Prx4 (Peroxiredoxin 4): (embryonic stage 15, RNA in situ); (embryonic stage 13, RNA in situ); 2 more
- fkh (fork head): (embryonic stage 16, RNA in situ); (embryonic stage 15, RNA in situ); 2 more
- CG6321 (uncharacterized protein): (embryonic stage 15, RNA in situ); (embryonic stage 13, RNA in situ); 2 more
- CG15814 (uncharacterized protein): (embryonic stage 14, RNA in situ); (embryonic stage 13, RNA in situ); 2 more
- mnd (minidiscs): (embryonic stage 14, RNA in situ); (embryonic stage 15, RNA in situ); 2 more
- NUCB1 (Nucleobindin 1): (embryonic stage 13, RNA in situ); (embryonic stage 15, RNA in situ); 2 more
- garz (gartenzwerg): (embryonic stage 16, RNA in situ); (embryonic stage 15, RNA in situ); 2 more
- sel (seele): (embryonic stage 16, RNA in situ); (embryonic stage 15, RNA in situ); 2 more
- TBC1D23 (TBC1 domain family member 23): (embryonic stage 13, RNA in situ); (embryonic stage 15, RNA in situ); 2 more
- CG7872 (uncharacterized protein): (embryonic stage 14, RNA in situ); (embryonic stage 16, RNA in situ); 2 more
- Cyp18a1 (Cytochrome P450 18a1): (embryonic stage 15, RNA in situ); (embryonic stage 13, RNA in situ); 2 more
- boca (boca): (embryonic stage 15, immunohistochemistry) PMID:24204897
- SrpRalpha (Signal recognition particle receptor alpha): (embryonic stage 15, RNA in situ); (embryonic stage 14, RNA in situ); 2 more
- slif (slimfast): (embryonic stage 14, RNA in situ); (embryonic stage 13, RNA in situ); 2 more
- CG1236 (uncharacterized protein): (embryonic stage 13, RNA in situ); (embryonic stage 15, RNA in situ); 2 more
- Manf (Mesencephalic astrocyte-derived neurotrophic factor): (embryonic stage 13, RNA in situ); (embryonic stage 16, RNA in situ); 2 more
- CrebA (Cyclic-AMP response element binding protein A): (embryonic stage 16, RNA in situ); (embryonic stage 14, RNA in situ); 2 more
- CG5382 (uncharacterized protein): (embryonic stage 15, RNA in situ); (embryonic stage 14, RNA in situ); 2 more
- Rab6 (Rab6): (embryonic stage 13, RNA in situ); (embryonic stage 16, RNA in situ); 2 more
- Ctu1 (Cytosolic thiouridylase subunit 1): (embryonic stage 16, RNA in situ); (embryonic stage 13, RNA in situ); 2 more
- ergic53 (ergic53): (embryonic stage 14, RNA in situ); (embryonic stage 15, RNA in situ); 2 more
- CG6928 (uncharacterized protein): (embryonic stage 15, RNA in situ); (embryonic stage 16, RNA in situ); 2 more
- CG17271 (uncharacterized protein): (embryonic stage 16, RNA in situ); (embryonic stage 13, RNA in situ); 2 more
- eca (eclair): (embryonic stage 16, RNA in situ); (embryonic stage 15, RNA in situ); 2 more
- CG8708 (uncharacterized protein): (embryonic stage 13, RNA in situ); (embryonic stage 14, RNA in situ); 2 more
- CG9706 (uncharacterized protein): (embryonic stage 13, RNA in situ); (embryonic stage 16, RNA in situ); 2 more
- CG5493 (uncharacterized protein): (embryonic stage 16, RNA in situ); (embryonic stage 14, RNA in situ); 2 more
- CG13698 (uncharacterized protein): (embryonic stage 16, RNA in situ); (embryonic stage 14, RNA in situ); 2 more
- IP3K2 (Inositol 1,4,5-triphosphate kinase 2): (embryonic stage 14, RNA in situ); (embryonic stage 15, RNA in situ); 2 more
- Zw10 (Zeste-white 10): (embryonic stage 13, RNA in situ); (embryonic stage 14, RNA in situ); 2 more
- IleRS (Isoleucyl-tRNA synthetase): (embryonic stage 13, RNA in situ); (embryonic stage 16, RNA in situ); 2 more
- kune (kune-kune): (embryonic stage 15, RNA in situ); (embryonic stage 16, RNA in situ); 2 more
- shg (shotgun): (embryonic stage 13, RNA in situ); (embryonic stage 16, RNA in situ); 2 more
- CHOp24 (CHOp24): (embryonic stage 13, RNA in situ); (embryonic stage 16, RNA in situ); 2 more
- sip3 (septin interacting protein 3): (embryonic stage 16, RNA in situ); (embryonic stage 15, RNA in situ); 2 more
- p24-1 (p24-related-1): (embryonic stage 16, RNA in situ); (embryonic stage 13, RNA in situ); 2 more
- EAChm (Enhancer of Acetyltransferase Chameau): (embryonic stage 13, RNA in situ); (embryonic stage 16, RNA in situ); 2 more
- Papss (PAPS synthetase): (embryonic stage 14, RNA in situ); (embryonic stage 13, RNA in situ); 2 more
- Catsup (Catecholamines up): (embryonic stage 15, RNA in situ); (embryonic stage 13, RNA in situ); 2 more
- Mvl (Malvolio): (embryonic stage 16, RNA in situ); (embryonic stage 14, RNA in situ); 2 more
- CG11537 (uncharacterized protein): (embryonic stage 15, RNA in situ); (embryonic stage 14, RNA in situ); 2 more
- Cog3 (Component of oligomeric golgi complex 3): (embryonic stage 16, RNA in situ); (embryonic stage 15, RNA in situ); 2 more
- Fhos (Formin homology 2 domain containing): (embryonic stage 13, RNA in situ); (embryonic stage 16, RNA in situ); 2 more
- ArfGAP3 (ADP-ribosylation factor GTPase activating protein 3): (embryonic stage 16, RNA in situ); (embryonic stage 14, RNA in situ); 2 more
- bou (boudin): (embryonic stage 15, RNA in situ); (embryonic stage 14, RNA in situ); 2 more
- Uck (Uridine-cytidine kinase): (embryonic stage 13, RNA in situ); (embryonic stage 15, RNA in situ); 2 more
- epsilonCOP (Coat Protein (coatomer) epsilon): (embryonic stage 13, RNA in situ); (embryonic stage 16, RNA in situ); 2 more
- scat (scattered): (embryonic stage 13, RNA in situ); (embryonic stage 15, RNA in situ); 2 more
- Ost48 (Oligosaccharyltransferase 48kD subunit): (embryonic stage 16, RNA in situ); (embryonic stage 13, RNA in situ); 2 more
- l(2)k01209 (lethal (2) k01209): (embryonic stage 13, RNA in situ); (embryonic stage 14, RNA in situ); 2 more
- Hayan (hayan): (embryonic stage 15, RNA in situ); (embryonic stage 13, RNA in situ); 2 more
- CG2641 (uncharacterized protein): (embryonic stage 15, RNA in situ); (embryonic stage 13, RNA in situ); 2 more
- Ufc1 (Ubiquitin-fold modifier conjugating enzyme 1): (embryonic stage 14, RNA in situ); (embryonic stage 13, RNA in situ); 2 more
- CG9175 (uncharacterized protein): (embryonic stage 14, RNA in situ); (embryonic stage 15, RNA in situ); 2 more
- TM9SF2 (Transmembrane 9 superfamily protein member 2): (embryonic stage 16, RNA in situ); (embryonic stage 13, RNA in situ); 2 more
- Pten (Phosphatase and tensin homolog): (embryonic stage 15, RNA in situ); (embryonic stage 14, RNA in situ); 2 more
- Adf1 (Adh transcription factor 1): (embryonic stage 14, RNA in situ); (embryonic stage 15, RNA in situ); 2 more
- ome (omega): (embryonic stage 15, RNA in situ); (embryonic stage 13, RNA in situ); 2 more
- Cog1 (Component of oligomeric golgi complex 1): (embryonic stage 13, RNA in situ); (embryonic stage 16, RNA in situ); 2 more
- Ufl1 (UFM1 specific ligase 1): (embryonic stage 13, RNA in situ); (embryonic stage 16, RNA in situ); 2 more
- Spase22-23 (Spase 22/23-subunit): (embryonic stage 15, RNA in situ); (embryonic stage 13, RNA in situ); 2 more
- twr (twisted bristles roughened eye): (embryonic stage 14, RNA in situ); (embryonic stage 15, RNA in situ); 2 more
- sage (salivary gland-expressed bHLH): (embryonic stage 14, RNA in situ); (embryonic stage 15, RNA in situ); 2 more
- CG14830 (uncharacterized protein): (embryonic stage 13, RNA in situ); (embryonic stage 15, RNA in situ); 2 more
- deltaCOP (Coat Protein (coatomer) delta): (embryonic stage 13, RNA in situ); (embryonic stage 16, RNA in situ); 2 more
- GlcAT-P (Glucuronyltransferase P): (embryonic stage 14, RNA in situ); (embryonic stage 16, RNA in situ); 2 more
- dnc (dunce): (embryonic stage 14, RNA in situ); (embryonic stage 16, RNA in situ); 2 more
- CG13159 (uncharacterized protein): (embryonic stage 14, RNA in situ); (embryonic stage 15, RNA in situ); 2 more
- lncRNA:CR31044 (long non-coding RNA::CR31044): (embryonic stage 15, RNA in situ); (embryonic stage 16, RNA in situ); 2 more
- TppII (Tripeptidyl-peptidase II): (embryonic stage 16, RNA in situ); (embryonic stage 15, RNA in situ); 2 more
- Spase12 (Spase 12-subunit): (embryonic stage 16, RNA in situ); (embryonic stage 15, RNA in situ); 2 more
- Spase25 (Spase 25-subunit): (embryonic stage 14, RNA in situ); (embryonic stage 13, RNA in situ); 2 more
